# Zinc finger, RING-type, conserved site

Organism: Homo sapiens
Source: Harmonizome dataset InterPro Predicted Protein Domain Annotations
Set type: protein domain
Association: protein-protein domain associations by sequence similarity to domain signatures
Measurement: association by computational motif search

Genes (162):
RNF185 TOPORS CBLL1 RAG1 RNF141 TRIM63 RBCK1 MKRN3 BFAR RNFT1 TRIM31 TRIM32 BIRC7 TRIM3 RNF114 COMMD3-BMI1 TRIM56 RNF207 UHRF1 RNF5 CHFR HLTF RNF113B TRIM52 TRIM60
PEX10 RNF39 RNF8 LONRF3 RNF208 PEX2 MID2 RNF40 TRIM46 TRIM11 PDZRN4 DTX3 RNF180 TRIM23 PCGF2 LOC646862 RAD18 RNF169 COP1 TRAF5 TRIM68 RNF212B TRAF2 RNF144B TRIM43
PCGF6 MID1 SCAF11 RNF186 CBLL2 TRIM69 TRIM7 RNF212 TRIM27 LONRF1 TRIM40 MKRN1 TRIM24 TRIM65 RNF125 RNF14 TRIM61 TRIML1 TRIM9 RC3H2 RNF20 PML TRIM21 RNF113A TRAF3
UHRF2 TRAF6 RNF17 MNAT1 NHLRC1 RNF183 TRIM59 SHPRH TRIM77 CBLC TRIM17 TRIM47 TRIM39 CBLB RNF31 TRIM8 CUL9 RNF10 TRIM2 TRIM4 TRIM13 PHRF1 RNF144A RNF4 SH3RF2
ARIH2 PDZRN3 TRIM54 RNF224 PCGF3 LNX1 BARD1 TRIM64B DTX3L TRIM35 TRIM67 TRIM72 PCGF1 RNF223 TRIM42 RNFT2 TRAF7 TRIM10 RNF2 TRIM50 CBL RNF41 RNF146 MKRN2 TRIM25
RNF187 RFPL4B TRAF4 TRIM36 PCGF5 TRIM74 RC3H1 LNX2 TRIM34 TRIM5 TRIM6 RNF170 TRIM33 TRIM55 TRIM64 RNF151 TRIM73 RNF182 TRIM15 TRIM71 TRIM38 TRIM51 BRCA1 RNF222 LONRF2
RING1 TRIM58 TRIM45 UBOX5 TRIM41 SH3RF3 TRIM22 SH3RF1 RNF135 RNF166 TRIM62 TRIM43B

Link: https://www.ebi.ac.uk/interpro/entry/IPR017907
